Organism: Gallus gallus
Source: Gene Ontology annotations
Aspect: molecular function
Evidence codes: IEA electronic annotation

Genes annotated directly (1):
- MOGS: enables, IEA

Further genes annotated to more specific terms (11):
GAA2, GANC, AGL, GAA, SIIL, PGGHG, GBA2, MGAM, LCT, SI, LOC107050229

GO term: glucosidase activity
Catalysis of the hydrolysis of glucosyl compounds, substances containing a group derived from a cyclic form of glucose or a glucose derivative.
Identifier: GO:0015926
Parent terms: is a hydrolase activity, hydrolyzing O-glycosyl compounds
Child terms with annotated genes: beta-glucosidase activity (3); protein-glucosylgalactosylhydroxylysine glucosidase activity (1); alpha-glucosidase activity (8)
